JHOS-3
Homo sapiens, Harmonizome dataset COSMIC Cell Line Gene Mutation Profiles

A immortal human ovary-derived fibroblast cell line cell that has the characteristics: Japanese ovarian serous adenocarcinoma. Said CA125 producing. Cell growth is slow. (Cell Line Ontology, CLO_0051450)

Set type: cell line
Association: gene-cell line associations by mutation of gene in cell line
Measurement: gene mutation by data aggregation

Genes (549):
PIGS, MYO10, RECK, DALRD3, TRMT2B, ABCG1, MCHR2, SLC24A5, CRYBA1, SCAF1, CELSR3, HDAC5, CHD1L, CCDC160, CBFA2T3, MAGIX, VEGFA, BTK, ADRA1A, LRP2, PMPCA, KLHL28, P4HA2, FGD6, EPAS1,
KDM5B, GGT2P, DNAH10, CSF2RB, MACROH2A1, POU6F2, MED13, TOP2B, CACNA1F, ABCA10, CD96, PLA2R1, ANKRD6, AGPAT3, GPR108, ABCF3, LUZP1, AKR1E2, TAAR2, LAIR1, PKD1, ZNF675, PIKFYVE, SYTL2, NSUN7,
DLG2, OR6C6, TGM3, ZNF211, HYLS1, VRTN, TP53, SULF2, GRHL2, PIGG, AHSG, PDILT, IFNAR2, ATXN3, HCN3, PPP1R3A, IFNL1, MEFV, ZFX, REP15, HNF4A, RBCK1, CC2D2A, ATP23, BTBD9,
ZNF239, ITGA6, TAX1BP1, CGB1, ALDH6A1, COL13A1, SRCAP, NR1H4, IQCB1, HLA-C, PCDHGA11, DECR1, CASS4, RETSAT, SON, DCAF15, SLC9A7, ZNF823, CA5A, ROBO2, CCDC141, KCNC4, SLC31A1, XDH, MIA2,
IGSF10, MUC19, SPINK7, PLA2G2A, ZNF284, DPP6, HBEGF, MOCS3, LCMT1, COQ10A, GALNT3, ALAS1, GANAB, NFATC3, SPATA8, FKBP14, CTNNA1, LTK, SLC22A24, CNGA3, CHRD, POF1B, TXLNB, MYOM1, WDR91,
ZNF257, BLK, QSOX2, NIP7, EFNA4, TTN, ARHGAP21, STAB1, BPTF, VWCE, CATSPER1, USP36, NXF3, IQCJ-SCHIP1, TACC3, NIPAL3, WDR87, ZBP1, ADGRD2, ASXL3, GMCL1, SH3TC2, MMP8, DPEP3, PCDHB15,
USP9X, SERINC4, FAHD1, USP26, FBXW10B, PTK2B, GUCA1A, JADE2, TECTA, MSN, RUSC1, ARAP2, OBSCN, CYP2A7, BMAL2, PLPP7, TRIM56, THOC2, GPR149, GPR37, GPRIN1, LYST, DSG4, EHBP1L1, SPEN,
PLEC, TAF4B, ZNF547, SCNN1A, SACK1A, TCHH, SCARA3, SPTBN2, TMEM212, MYEF2, NOC2L, DNAJC14, COL24A1, CFAP100, LINGO1, KLK5, URB1, IL6ST, HSPA1L, CCNYL2, TRAF3IP3, IRX6, HERC1, ZNF23, BRCA1,
ITGA2, TRIM65, TRAF7, AGO2, LAMC3, ZBTB40, POMT2, SOS1, SLC49A3, RSBN1, NEK10, ACSBG1, KRT82, TLR8, DNAJC15, HEXA, UBXN8, PCNX2, FBXO2, TMEM150B, MMP12, ADGRA2, FCGBP, QTRT2, MEF2C,
SCARA5, SPATA31D1, SLC4A10, EML6, LAYN, IL33R, KLC4, MGAT5, SUCLG2, PRPF39, HELZ2, ZSCAN2, TTI1, PYCR3, PPP1CA, ZNF831, SLC35B2, ENTREP2, CABS1, OR2T34, TFRC, ZNF229, SIRT1, NCF4, ST7L,
MUC21, GUCA1B, TBC1D17, MACROH2A2, DAB2IP, AKAP13, VAX2, RTL3, CAMLG, RFX3, FOXK2, TAS1R2, PRRC2C, KRT2, OTUD6B, HMGCS2, PDE4DIP, SLC22A6, CATSPERB, REST, UGP2, PRDM13, ACAT2, SLC9A4, MROH1,
MZF1, NCSTN, TFAP2E, MPEG1, TNR, KRTAP21-3, COL6A6, FAM133A, P3H1, STON1-GTF2A1L, SLC26A4, RAB28, ERBB3, PAX7, RAD54L2, USH1G, NPHS1, NR4A2, LAMB4, ABCC1, MYH15, UROC1, FNDC3B, PCDHB6, SUPV3L1,
CNTNAP3, SORCS1, PPIG, EXO1, FBN2, APOL3, POTEI, PGBD2, ROS1, VANGL2, KRTAP5-10, EPHA2, RYR1, AKAP8L, PHF1, ANKRD36C, CPA4, ZNF773, BRD10, OR4F21, ATP1A2, SLC22A12, PCDHB8, UBR5, NDST1,
NLRP2, ADAM21, GAD1, OR2T3, TTC17, SRRM2, GTPBP3, TBC1D30, TPM3, ZNF30, EXTL3, GOLGA8H, PBXIP1, ZSCAN31, QPCT, GPC3, TEX2, HLX, ECE2, POPDC2, SPANXN2, ZIK1, PRDM7, LAMC1, SLC75A1,
DNAH6, UBE4B, NUP188, ZNF564, DCN, ABI3BP, DCTN2, PCDHB7, ZC3H12B, TTF1, ZNF248, PRB3, TUBGCP6, MICU2, NLK, RGS12, ACAD11, CROCC, VLDLR, FXR1, MAST2, ANGPTL1, ZNF140, CPT1C, PRKAA2,
MYO1F, MIA3, CNDP2, TOP1, TRIM34, CTC1, IQCJ, ZNF43, PIK3CG, TGFBI, FOSB, ENDOU, ASB1, DHX32, LIPN, TTC6, ADCY9, DKC1, ATP8B4, HAX1, BCKDHA, SLC13A2, C7, STAU1, EBF4,
SULF1, ADGRF3, TLE6, ANK3, IL12A, TNKS2, PLCB3, CRB2, NLRP7, GAREM2, TRIM6-TRIM34, ESPL1, ZNF117, ETNPPL, COL1A2, RTN4RL1, PPFIBP2, RABGAP1L, PCLO, ANKS1B, ADGRF2P, KIFBP, CKAP5, SLC38A4, WASHC3,
ZNF283, HSPG2, GPR39, DPT, BIRC6, LRP1, HRG, NAPSB, GLUD2, CASKIN1, KRT10-AS1, SLC10A3, CENPO, B3GAT3, ENOX1, RAD1, DEFB116, PCDHB18P, NUCB1, CFAP184, PEAR1, HYDIN, VPS13B, TXK, TSC2,
ZNF681, PKP1, DIAPH2, FRAS1, NUP214, KIF2C, RC3H1, PROKR2, PIEZO1, CTAGE1, TRPC3, CCDC102A, ESR1, MAPDA, IL9, LATS1, SLC18A2, PRDM2, HSPA13, IL12RB2, GKAP1, MUC4, DCC, ANKRD30A, MROH2B,
KRTAP9-8, MCU, EML3, RYR2, FAM219B, USP34, FAM168A, TFE3, ANAPC16, GYS1, CAMSAP3, GON4L, HMCN1, PLXNA2, RNF175, HNRNPL, PRR12, FGFR3, SALL4, GPATCH1, BCAN, XKR3, TNIK, WDR33, TUBB8,
LTBP1, RNF152, AGPS, MAGEH1, NFE2L3, AP1B1, AKAP9, PIK3R4, TM9SF4, RNF207, ERCC6L, SPATA31D4, CPD, SYNE2, ZFP1, OR5AR1, PARP8, ALG13, NPL, FMOD, TFCP2L1, MAP4K3, CAMTA1, PDGFA, ARHGAP12,
DRC11, TPR, CLRN2, SCRN1, CHD6, KIAA1671, SPTLC2, TENM1, DCX, STYXL1, CLEC10A, PFAS, SLC4A1AP, ZNF493, PPIL4, SLAMF9, SLC3A2, ARHGAP19, CDKL4, ZNF213, SLC6A16, EPRS1, KIR3DL1, MLF1
